GO term: monosaccharide metabolic process
Species: Schizosaccharomyces pombe
Database: Gene Ontology annotations
Description: The chemical reactions and pathways involving monosaccharides, the simplest carbohydrates. They are polyhydric alcohols containing either an aldehyde or a keto group and between three to ten or more carbon atoms. They form the constitutional repeating units of oligo- and polysaccharides.
Identifier: GO:0005996
Synonyms: monosaccharide metabolism
Parent terms: is a carbohydrate metabolic process; is a small molecule metabolic process
Child terms with annotated genes: hexose metabolic process (26); pentose metabolic process (8); monosaccharide biosynthetic process (8); monosaccharide catabolic process (24)
Aspect: biological process
Evidence codes: IBA biological aspect of ancestor

Genes annotated directly (2):
- gal10 (UDP-glucose 4-epimerase/aldose 1-epimerase Gal10): involved in, IBA
- uge1 (UDP-glucose 4-epimerase Uge1): involved in, IBA

Further genes annotated to more specific terms (32):
ams1, dhd1, eno101, eno102, fba1, fbp1, gal1, gal7, gcd1, gpd3, gpm1, hxk1, hxk2, pfk1, pgi1, pgk1, pgm1, pmm1, pyk1, pyr1, rbk1, rki1, SPOM_SPAC26F1.07, SPOM_SPAC2F3.05C, SPOM_SPAC3C7.13C,
SPOM_SPAP32A8.02, SPOM_SPBC28F2.05C, tdh1, tms1, tpi1, xks1, zwf1
